Gene list: alimentary system physiology variant
Species: Caenorhabditis elegans
Database: WormEnrichr library Phenotype AutoRIF Predicted zscore
Set type: genes predicted for the term from their co-expression with genes already linked to it

Genes (200):
adr-1, afd-1, alg-2, arf-1, arrd-1, arrd-4, attf-2, atz-1, bath-9, baz-2, bed-2, bet-2, C01G6.3, C05D9.7, C06E1.1, C07D10.5, C08B11.9, C08F1.10, C16H3.3, C35E7.5, C36B7.6, C39B5.2, C40A11.2, C40A11.3, C40A11.4,
C40A11.6, C52B9.8, C56E6.2, cav-1, cbp-1, cdc-14, cdc-25.2, cdk-4, cdl-1, cdt-1, cec-1, cec-4, cec-8, ced-11, ceh-16, ceh-20, ceh-27, ceh-86, cfz-2, chd-3, chd-7, chdp-1, cht-1, citk-1, cks-1,
clec-196, clec-266, cnt-2, coh-1, copz-1, cst-1, cTel55X.1, cyd-1, dgn-1, dhhc-1, die-1, dpy-22, dpy-27, dpy-30, dsl-3, E02D9.1, ebax-1, EEED8.15, efl-3, elof-1, elt-1, epc-1, ergi-1, eya-1, F09C8.2,
F13C5.2, F22B5.10, F33E2.5, F33H2.3, F44F1.6, F46E10.2, F46H5.4, F48E3.6, F48F7.6, F52D10.2, F53B3.5, F53G2.1, F53H1.4, F54D5.5, F58H1.5, F59C12.3, fbxc-40, fbxc-51, flcn-1, gei-4, gna-1, hcp-6, hel-1, hil-2, hil-3,
his-24, his-72, hlh-14, hlh-2, hmg-1.1, hmg-1.2, hmg-11, hrpa-1, hrpr-1, ife-4, igcm-3, inx-2, inx-3, irx-1, K04B12.2, kal-1, lbp-1, let-19, let-418, let-526, lgg-1, lido-9, lin-32, lin-66, lmp-1,
lnp-1, lron-11, lsy-22, mag-1, mec-8, mig-13, mig-2, mnp-1, mrg-1, nhr-25, nono-1, nova-1, nra-3, nsy-1, pabp-2, pbrm-1, pix-1, pkn-1, pola-1, pqn-21, pqn-53, pxd-1, R02D5.1, R04A9.7, R11G1.7,
rnp-2, rsp-2, rsp-4, rsp-6, sam-4, sax-3, sdn-1, selt-1.1, sex-1, skr-20, skr-21, snr-3, spdl-1, sto-1, swsn-1, swsn-4, swsn-7, sys-1, T03F1.6, T05H10.4, T05H4.11, T09B4.5, T22B7.4, T22C8.3, T23C6.4,
T24B8.3, T26C12.3, T28A11.22, tam-1, tcl-2, top-1, tres-1, tsp-21, ubc-3, unc-130, unc-37, unc-84, vab-23, Y17G9B.2, Y48A6B.3, Y49A10A.2, Y49F6C.2, Y65A5A.1, Y69A2AR.28, Y71F9AL.6, Y82E9BR.17, zip-7, ZK1053.4, ZK484.3, ztf-29
